Organism: Sus scrofa
Source: Gene Ontology annotations
Aspect: biological process
Evidence codes: IBA biological aspect of ancestor; IEA electronic annotation; ISS sequence or structural similarity

Genes annotated directly (3):
- DOCK10 (dedicator of cytokinesis 10): involved in, IBA; IEA
- CDC42 (cell division cycle 42): involved in, IEA; ISS
- CTNND2 (catenin delta 2): involved in, IBA; IEA

Genes annotated directly: involved in, IEA (5):
- EPHB1 (EPH receptor B1)
- EPHB3 (EPH receptor B3)
- SHANK1 (SH3 and multiple ankyrin repeat domains 1)
- WNT7A (Wnt family member 7A)
- ZNF365 (zinc finger protein 365)

GO term: dendritic spine morphogenesis
The process in which the anatomical structures of a dendritic spine are generated and organized. A dendritic spine is a protrusion from a dendrite and a specialized subcellular compartment involved in synaptic transmission.
Identifier: GO:0060997
Parent terms: is a neuron projection development; is a neuron projection morphogenesis; is a dendritic spine organization; part of dendrite morphogenesis; part of dendritic spine development
